T1 rib pre-cartilage condensation
Mus musculus, Alliance of Genome Resources curated wild-type expression

Identifier: EMAPA:19369
Parent terms: part of rib pre-cartilage condensation
Aspect: anatomical structure

Genes expressed here (1):
- Hoxa4 (homeobox A4): (TS20, RNA in situ) PMID:8790382
